GO term: chromatin remodeling
Organism: Caenorhabditis elegans
Source: Gene Ontology annotations
Aspect: biological process
Evidence codes: IBA biological aspect of ancestor; IDA direct assay; IEA electronic annotation; IGI genetic interaction; IMP mutant phenotype; ISS sequence or structural similarity; NAS non-traceable author statement; TAS traceable author statement
A dynamic process of chromatin reorganization resulting in changes to chromatin structure. These changes allow DNA metabolic processes such as transcriptional regulation, DNA recombination, DNA repair, and DNA replication.
Identifier: GO:0006338
Synonyms: chromatin modeling; chromatin modelling; chromatin remodelling
Parent terms: is a chromatin organization
Child terms with annotated genes: nucleosome organization (52); epigenetic regulation of gene expression (110); transcription elongation-coupled chromatin remodeling (4); DNA repair-dependent chromatin remodeling (2)

Genes annotated directly (21):
- swsn-4: involved in, NAS PMID:23457234; NAS PMID:24421384
- swsn-2.2 (SWI/SNF chromatin-remodeling accessory subunit 2): involved in, NAS PMID:23457234; NAS PMID:24421384
- let-526 (ARID domain-containing protein): involved in, NAS PMID:23457234; IEA
- gfi-1 (ET module): involved in, IGI with lin-15B, lin-15A PMID:16710447
- his-24 (Histone 24): involved in, IMP PMID:23028351
- chd-3 (Chromodomain-helicase-DNA-binding protein 3 homolog): involved in, TAS PMID:11076750; IEA; IBA
- ham-3 (SWI/SNF chromatin-remodeling accessory subunit 1): involved in, NAS PMID:23457234; NAS PMID:24421384
- rad-54.L2 (Helicase ARIP4;Helicase ATP-binding domain-containing protein): involved in, ISS PMID:25567989
- dve-1 (Homeobox protein dve-1): involved in, IEA; IBA
- let-418 (Protein let-418): involved in, IEA; IBA
- swsn-9 (Bromo domain-containing protein): involved in, NAS PMID:23457234; NAS PMID:24421384
- phf-10 (PHD finger protein 10;PHD-type domain-containing protein): involved in, NAS PMID:23457234; NAS PMID:24421384
- hira-1 (Protein HIRA;Protein HIRA-like C-terminal domain-containing protein): involved in, IEA; IBA
- snfc-5 (SWI/SNF Subunit INI1 DNA binding domain-containing protein): involved in, NAS PMID:23457234; NAS PMID:24421384; IEA; IBA
- swsn-1 (SANT domain-containing protein;SWI/SNF complex subunit SMARCC2;SWIRM-assoc_1 domain-containing protein): involved in, NAS PMID:23457234; NAS PMID:24421384
- pie-1 (Pharynx and intestine in excess protein 1): involved in, IDA PMID:12507426
- swsn-7: involved in, NAS PMID:24421384; IBA
- pbrm-1 (Bromo domain-containing protein;HMG box domain-containing protein): involved in, NAS PMID:24421384; IEA; IBA
- swsn-3 (HMG box domain-containing protein): involved in, NAS PMID:23457234; NAS PMID:24421384
- dpff-1 (Zinc finger protein dpff-1): involved in, NAS PMID:24421384
- swsn-6 (Actin-related protein 4): involved in, NAS PMID:23457234; NAS PMID:24421384; IBA

Genes annotated directly: involved in, IEA (78):
air-2, amx-1, athp-2, C04G2.10, C06E4.5, C26E6.1, C29F9.5, C29F9.6, C49F5.5, C55C3.8, cbp-1, cbp-2, cbp-3, cdk-1, chk-1, dpy-21, ekl-4, F30F8.10, F43G6.17, F53H4.6, F59E12.15, fib-1, hasp-1, hasp-2, isw-1,
jmjc-1, jmjd-3.1, jmjd-3.2, jmjd-3.3, jmjd-5, kin-33, kin-34, lin-59, lsy-12, mes-2, mes-4, met-1, mig-32, mys-1, mys-2, mys-4, prmt-5, psr-1, set-10, set-11, set-12, set-13, set-14, set-15, set-16,
set-17, set-18, set-19, set-2, set-20, set-21, set-23, set-26, set-30, set-32, set-4, set-8, set-9, sir-2.2, sir-2.3, sir-2.4, taf-1, txt-2, utx-1, VY10G11R.1, xnp-1, Y38A10A.7, Y43D4A.6, Y48B6A.10, Y55F3AM.9,
zhit-1, ZK1010.10, ZK177.2

Genes annotated directly: involved in, IBA (34):
- rbr-2 (Lysine-specific demethylase rbr-2)
- ada-2 (SANT domain-containing protein)
- dcp-66 (Transcription factor dcp-66)
- hmg-5 (HMG box-containing protein 5)
- jhdm-1 (JmjC domain-containing histone demethylation protein 1)
- lin-49 (Protein lin-49)
- lin-53 (putative histone-binding protein lin-53)
- rba-1 (putative histone-binding protein rba-1)
- arp-6 (Actin-like protein C08B11.6)
- hcf-1 (Host cell factor homolog hcf-1)
- prmt-7 (Protein arginine N-methyltransferase 7)
- jmjd-1.2 (JmjC domain-containing protein;Lysine-specific demethylase 7 homolog)
- prmt-9 (PRotein arginine MethylTransferase)
- F13C5.2 (Bromo domain-containing protein)
- ssl-1 (Helicase ssl-1)
- phf-14 (PHD-type domain-containing protein)
- bet-1 (Bromodomain-containing protein bet-1)
- jmjd-1.1 (JmjC domain-containing protein)
- ruvb-1 (RuvB-like 1)
- gfl-1 (YEATS domain-containing protein)
- chd-7 (Chromodomain and Helicase Domain protein)
- R09A8.2 (Dentin sialophosphoprotein-like)
- bet-2 (Bromo domain-containing protein)
- hmg-1.1 (HMG box domain-containing protein)
- R09A8.1 (Protein kinase domain-containing protein;TPX2 domain-containing protein)
- pcaf-1 (histone acetyltransferase)
- zfp-1 (Zinc finger protein zfp-1)
- Y105E8B.7 (YEATS domain-containing protein)
- vps-72 (Vacuolar protein sorting-associated protein 72 homolog)
- prmt-1 (Protein arginine N-methyltransferase 1)
- jmjd-2 (Lysine-specific demethylase 4)
- set-29 (SET domain-containing protein)
- ruvb-2 (RuvB-like 2)
- phf-15 (PHD-type domain-containing protein)

Complexes and other annotated entities (4):
- HDA2-SAEG-1-SAEG-2 histone deacetylase complex: involved in, IEA
- BAF chromatin remodeling complex: involved in, NAS PMID:23457234
- Polycomb Repressive Complex 2: involved in, IEA
- PBAF chromatin remodeling complex: involved in, NAS PMID:24421384

Further genes annotated to more specific terms (160):
asfl-1 baz-2 btf-1 capg-1 cec-1 cec-3 cec-6 ceh-91 chaf-1 chaf-2 chd-1 csb-1 D1053.2 damt-1 dot-1.1 dot-1.2 dot-1.3 dot-1.4 dot-1.5 dpy-26 dpy-27 dpy-28 dpy-30 emb-5 F22B7.9
fox-1 hat-1 hda-1 hda-10 hda-11 hda-2 hda-3 hda-4 hda-5 hda-6 hil-1 hil-2 hil-3 hil-4 hil-5 hil-6 hil-8 his-1 his-10 his-12 his-13 his-14 his-16 his-17 his-18
his-19 his-2 his-21 his-25 his-26 his-27 his-28 his-3 his-30 his-31 his-32 his-33 his-35 his-37 his-38 his-40 his-42 his-43 his-45 his-46 his-47 his-49 his-5 his-50 his-51
his-53 his-55 his-56 his-57 his-59 his-6 his-60 his-61 his-63 his-64 his-65 his-67 his-68 his-7 his-9 hmg-3 hmg-4 hpl-1 hpl-2 htas-1 htz-1 ifa-1 ifa-3 ifa-4 ifb-1
ifb-2 ifc-1 ifc-2 ifd-1 ifd-2 ifp-1 JC8.7 lex-1 lin-28 lmn-1 lsd-1 mbd-2 melo-1 mes-6 met-2 mina-1 mix-1 mrg-1 mua-6 nap-1 nrde-2 ppm-1.D pqn-15 prg-1 rde-1
rha-1 rrf-3 rrp-8 sdc-1 sdc-2 sdc-3 sea-1 sea-2 set-1 set-25 set-6 sex-1 sig-7 sir-2.1 smrd-1 sop-2 sor-1 sosi-1 spat-3 spr-2 spr-5 spt-16 spt-4 T11G6.5 tam-1
tap-1 tdrd-3 trr-1 unc-85 wago-4 wdr-5.1 xol-1 Y73B6A.1 Y75B8A.31 znfx-1
